Gene set: Hypodontia X-linked
Species: Homo sapiens
Database: Enrichr library Rare Diseases AutoRIF Gene Lists
Set type: genes associated with a disease
Resource: https://amp.pharm.mssm.edu/geneshot/

Genes (33):
- AXIN2 (axin 2)
- BCOR (BCL6 corepressor)
- CAD (carbamoyl-phosphate synthetase 2, aspartate transcarbamylase, and dihydroorotase)
- CFTR (CF transmembrane conductance regulator)
- CHUK (component of inhibitor of nuclear factor kappa B kinase complex)
- COL1A1 (collagen type I alpha 1 chain)
- COL1A2 (collagen type I alpha 2 chain)
- EDA (ectodysplasin A)
- EDAR (ectodysplasin A receptor)
- EDARADD (EDAR associated via death domain)
- FURIN (furin, paired basic amino acid cleaving enzyme)
- IKBKB (inhibitor of nuclear factor kappa B kinase subunit beta)
- IKBKE (inhibitor of nuclear factor kappa B kinase subunit epsilon)
- IKBKG (inhibitor of nuclear factor kappa B kinase regulatory subunit gamma)
- KDM6A (lysine demethylase 6A)
- KMT2D (lysine methyltransferase 2D)
- LGR5 (leucine rich repeat containing G protein-coupled receptor 5)
- LRP6 (LDL receptor related protein 6)
- MSC (musculin)
- MSX1 (msh homeobox 1)
- OFD1 (OFD1 centriole and centriolar satellite protein)
- PAX9 (paired box 9)
- PITX2 (paired like homeodomain 2)
- POLR3A (RNA polymerase III subunit A)
- PORCN (porcupine O-acyltransferase)
- SCD (stearoyl-CoA desaturase)
- SCNN1B (sodium channel epithelial 1 subunit beta)
- SCNN1G (sodium channel epithelial 1 subunit gamma)
- TBX22 (T-box transcription factor 22)
- TNF (tumor necrosis factor)
- WDR45 (WD repeat domain 45)
- WNT10A (Wnt family member 10A)
- WNT10B (Wnt family member 10B)
